microRNA set: TOR1AIP1
Species: Homo sapiens
Database: miEAA, miRTarBase mature

microRNAs (67):
- hsa-miR-192-5p
- hsa-miR-211-5p
- hsa-miR-612
- hsa-miR-219a-5p
- hsa-miR-5571-5p
- hsa-miR-5688
- hsa-miR-5000-3p
- hsa-miR-508-5p
- hsa-miR-562
- hsa-miR-939-3p
- hsa-miR-4755-5p
- hsa-miR-1976
- hsa-miR-101-3p
- hsa-miR-3187-5p
- hsa-miR-6720-5p
- hsa-miR-6826-5p
- hsa-miR-7977
- hsa-miR-6512-3p
- hsa-miR-495-3p
- hsa-miR-1285-3p
- hsa-miR-6747-3p
- hsa-miR-7-1-3p
- hsa-miR-1247-3p
- hsa-miR-3145-3p
- hsa-miR-6766-3p
- hsa-miR-5196-5p
- hsa-miR-1207-3p
- hsa-miR-5186
- hsa-miR-23b-3p
- hsa-miR-5586-3p
- hsa-miR-6860
- hsa-miR-23c
- hsa-miR-6849-3p
- hsa-miR-23a-3p
- hsa-miR-522-3p
- hsa-miR-6818-3p
- hsa-miR-4782-3p
- hsa-miR-3908
- hsa-miR-215-5p
- hsa-miR-5006-3p
- hsa-miR-6814-5p
- hsa-miR-4446-5p
- hsa-miR-627-3p
- hsa-miR-6778-3p
- hsa-miR-130a-5p
- hsa-miR-5697
- hsa-miR-150-5p
- hsa-miR-766-3p
- hsa-miR-661
- hsa-miR-4780
- hsa-miR-204-5p
- hsa-miR-31-5p
- hsa-miR-224-3p
- hsa-miR-498-5p
- hsa-miR-4722-3p
- hsa-miR-3651
- hsa-miR-6727-3p
- hsa-miR-3674
- hsa-miR-5189-5p
- hsa-miR-4436a
- hsa-miR-4747-5p
- hsa-miR-6840-3p
- hsa-miR-1281
- hsa-miR-7-2-3p
- hsa-miR-4279
- hsa-miR-6780b-3p
- hsa-miR-623
